microRNA set: ubiquitin ligase complex scaffold activity (GO:0160072)
Species: Mus musculus
Database: miEAA, GO Annotations indirect mature

microRNAs (3):
mmu-miR-362-5p, mmu-miR-149-5p, mmu-miR-30e-5p
